Gene set: PMC10156167-elife-86206-supp4.xlsx-Focused Screen ALL TBX5ENH-Down-Regulated Genes
Species: Homo sapiens
Database: Enrichr library Rummagene signatures
Study: PMC10156167
Set type: gene sets mined from supplementary tables of open-access papers
Resource: https://rummagene.com/

Labelled down (404):
TMEM185A, PTP4A1, MLEC, TARS1, NFYA, MRFAP1L1, VCAN, CNN1, MAP3K20, TBX3, TAGLN, RRBP1, RBM24, BMPER, SPTBN1, RAB10, CHCHD2P9, IDH3G, HTRA1, CAMK2D, KPNB1, SLC1A3, ITGB3BP, PDLIM5, ANXA5,
TIMM13, ADH5, KRT8, ACTN4, CTSV, JUP, FLT1, CSPP1, COL4A5, MGST3, TCAF1, PDHA1, S100A10, ARMCX3, NPPB, NKX2-5, REPS2, GYG1, GSTK1, CLTB, MYL4, SH3BGR, CNTROB, CNIH4, CLCNKA,
TTC3, DDR2, FGF18, LDB3, CGN, MTDH, CRIP2, COX8A, EDN1, DMKN, UNC45B, DHX9, FITM1, PPP1R14A, CD320, SMYD1, UBXN4, TNNT2, VAMP8, B2M, ACTN2, GPRC5C, ENAH, GABARAPL1, TCEAL8,
CDC42, FLRT2, ATP5IF1, GARIN5A, DYNLT1, TXNRD1, CDKN1C, SAP18, ARPC2, SEC61B, MTERF4, SHC1, SPATS2L, DDX17, ACTR2, ACTC1, FAS, HK1, LBH, WNK1, BEX2, SLC25A4, CDK6, COL1A1, CAMTA1,
KRT19, FABP3, PCBD1, GSTO1, NDUFB10, MYOZ2, CLDN6, POLR2L, IDH2, MGARP, LMOD1, PPP1R14C, PTH1R, TMEM141, PTMS, PRDX5, MRFAP1, PIGC, SFRP5, NDUFB1, ATP1B1, CYB5A, CKM, COX6A1, SMPX,
SAT1, S1PR1, SRP19, PPP1R12B, MFGE8, PPP2R3A, PDLIM1, MACF1, SPINT2, RHOC, TMEM14DP, ADAMTS1, RBMS3, NT5DC1, TPM1, PDLIM3, ATP2A2, MTUS2, YWHAZ, DAZAP1, CALD1, EEF1A2, NOA1, PCDH7, PHACTR2,
DSTN, FREM2, CTSL, GATA3, BZW2, PSMB6, NUDT4, COL3A1, HIPK3, TUBB6, ADPRHL1, NDUFS6, CDC42EP3, ELK3, COL18A1, CHCHD2, PDIA4, MRPL47, PFN1, RIN2, TRAPPC6A, CAP2, LGI2, APELA, WDR7,
COX7B, SPATA9, RAB31, ARL6IP6, BEX1, CCDC80, AKIRIN1, TMED9, CEBPD, RAB13, GATA4, KDELR2, TCEAL9, DCAF7, ISOC1, SAA1, NDUFB2, NCK2, MESD, SDF4, SCOC, PSMD8, EDNRA, FSCN1, RAB2A,
FBLN1, SERPINH1, MMP11, ARPC5L, SERPINA1, EIF4EBP1, BAX, ARF1, GTF2A2, UQCRC1, AAK1, PLOD2, HAND1, AGL, HSPB2, OST4, HERPUD1, PXDN, PPP1R16A, SNX8, TNNT1, FGA, CLCNKB, EPCAM, SH3GLB1,
TNC, APOE, SLC8A1, GYPC, MGST2, FGB, TMEM14C, SLC2A3, WWC2, CLDN7, HSPA5, SUCLG1, PHLDA3, ITM2B, DSP, VAPA, TCF7L2, PERP, TCAP, CFL2, QDPR, MYL12B, UGP2, KIF26B, RBP1,
EFNA4, PGAM4, PGK1, FN1, TMOD1, LAPTM4A, ATP2B4, SERPINB9, RPL22L1, SMOC2, FLNC, LRRFIP1, FTL, HHEX, TUBA1A, RYR2, SERPINB1, UPK3B, SLC2A14, WFDC2, MYOCD, KCTD12, DAD1, ERGIC2, TPM4,
ALPK3, BAMBI, NDUFS8, INF2, ANXA6, RNF167, TNNC1, RRAD, SAA2, HADHB, TRIM55, GAMT, ACO2, SNTA1, MAP1LC3A, NNAT, CYCS, MSRB3, HOXB4, SELENOS, APLP2, HSDL2, MYL12A, TMEM14EP, CLIC4,
TNFRSF12A, PROM1, GUCY1A1, AK4, LEPROT, PGAM1, DYNLRB1, ATP6AP2, SH3GL3, MICAL2, GCNT2, NID2, ITM2C, ATP6V0B, SNRPGP15, EIF5AL1, MYBPC3, SRSF8, HSPB1, TMED10, LAPTM4B, HLA-DMA, HDLBP, FARP1, SELENOW,
TRH, COL4A1, TMEM14B, LRPAP1, DOK4, PSMD1, SC5D, YIPF5, SNRPG, SDCBP, ANXA3, ADRM1, APOA2, PPIB, ARPC5, ACTR3, S100A11, SEMA3C, HSPA4, PFKP, GMPR2, TMCO6, POPDC2, TTR, ANKRD1,
FAM114A1, CGNL1, GART, EIF5A, LAMTOR1, DSG2, SCAMP1, MYL7, GABARAPL3, IGFBP3, GATA6, CD99, TUBB4B, LAMC1, ENTREP1, CALU, SERPINB6, ATP5F1C, AK4P3, MDH2, MKI67, SIPA1L2, CMYA5, SDF2L1, OR10V1,
GRN, IGSF3, DCP1B, TP53I11, ATP5MF, NPPA, KRT18, ALDH2, SPTSSB, MRPL41, UTRN, KIF5B, SLC3A2, FSTL1, TLE5, TRIM24, MGAT4B, BRD4, PPP1CB, PLAC9, TNNI3, SMS, RNF7, REXO2, BMP5,
ATP1A1, SFXN4, ATP6V1E2, ARL6IP5
